Disease: mitochondrial complex I deficiency
Species: Drosophila melanogaster
Database: Alliance of Genome Resources disease annotations
Description: A mitochondrial metabolism disease characterized by a wide range of manifestations including marked and often fatal lactic acidosis, cardiomyopathy, leukoencephalopathy, pure myopathy and hepatopathy with tubulopathy. Among the numerous clinical phenotypes observed are Leigh syndrome, Leber hereditary optic neuropathy and MELAS syndrome. It can have material basis in mutations in multiple different genes, both nuclear-encoded and mitochondrial-encoded.
Identifier: DOID:0060536
Synonyms: deficiency of mitochondrial NADH dehydrogenase component of complex I; isolated mitochondrial respiratory chain complex I deficiency; isolated NADH-coenzyme Q reductase deficiency; isolated NADH-CoQ reductase deficiency; isolated NADH-ubiquinone reductase deficiency; mitochondrial oxidative phosphorylation disorder
Parent terms: is a mitochondrial metabolism disease
Child terms with annotated genes: nuclear type mitochondrial complex I deficiency (42)
Evidence codes: IEA electronic annotation

Associated genes (20):
- AIF (Apoptosis inducing factor): implicated via orthology, IEA based on Aifm1 (Mmu)
- AsnRS-m (Asparaginyl-tRNA synthetase, mitochondrial): implicated via orthology, IEA based on SLM5 (Sce)
- CG32281 (uncharacterized protein): implicated via orthology, IEA based on TRM5 (Sce)
- CG6893 (uncharacterized protein): implicated via orthology, IEA based on DIC1 (Sce)
- CG7950 (uncharacterized protein): implicated via orthology, IEA based on MIA40 (Sce)
- Dic1 (Dicarboxylate carrier 1): implicated via orthology, IEA based on DIC1 (Sce)
- Dic2 (Dicarboxylate carrier 2): implicated via orthology, IEA based on DIC1 (Sce)
- Dic3 (Dicarboxylate carrier 3): implicated via orthology, IEA based on DIC1 (Sce)
- Dic4 (Dicarboxylate carrier 4): implicated via orthology, IEA based on DIC1 (Sce)
- ND-13A (NADH dehydrogenase (ubiquinone) 13 kDa A subunit): implicated via orthology, IEA based on Ndufs6 (Mmu)
- ND-18 (NADH dehydrogenase (ubiquinone) 18 kDa subunit): implicated, CEA (P{KK108847}unspecified) PMID:29590638; CEA (P{KK108847}unspecified) PMID:30972103 | implicated via orthology, IEA based on Ndufs4 (Mmu)
- ND-20 (NADH dehydrogenase (ubiquinone) 20 kDa subunit): implicated, CEA (P{KK110115}unspecified) PMID:30972103
- ND-49 (NADH dehydrogenase (ubiquinone) 49 kDa subunit): implicated via orthology, IEA based on gas-1 (Cel)
- ND-49L (NADH dehydrogenase (ubiquinone) 49 kDa subunit-like): implicated via orthology, IEA based on gas-1 (Cel)
- ND-51 (NADH dehydrogenase (ubiquinone) 51 kDa subunit): implicated, CEA (P{GD5335}unspecified) PMID:30972103 | implicated via orthology, IEA based on nuo-1 (Cel)
- ND-51L1 (NADH dehydrogenase (ubiquinone) 51 kDa subunit-like 1): implicated via orthology, IEA based on nuo-1 (Cel)
- ND-51L2 (NADH dehydrogenase (ubiquinone) 51 kDa subunit-like 2): implicated via orthology, IEA based on nuo-1 (Cel)
- ND-75 (NADH dehydrogenase (ubiquinone) 75 kDa subunit): implicated via orthology, IEA based on NDUFS1 (Hsa)
- ND-MWFE (NADH dehydrogenase (ubiquinone) MWFE subunit): implicated via orthology, IEA based on Ndufa1 (Mmu)
- RNaseZ (Ribonuclease Z): implicated via orthology, IEA based on TRZ1 (Sce)

Further genes annotated to more specific terms (33):
140up CG11722 CG13392 CG1750 CG3270 CG43346 CG5569 CG8067 CIA30 Egm l(2)37Bb ND-19 ND-20L ND-23 ND-24 ND-24L ND-30 ND-39 ND-42 ND-ASHI ND-B12 ND-B14 ND-B14.5B ND-B14.7 ND-B16.6
ND-B17.2 ND-B18 ND-B22 ND-B8 ND-PDSW NP15.6 Nubpl sicily
